Organism: Homo sapiens
Source: miEAA, GO Annotations indirect mature

microRNAs (2):
- hsa-miR-183-5p
- hsa-miR-335-5p

microRNA set: photoreceptor activity (GO:0009881)
